nucleotide-binding oligomerization domain containing 2 signaling pathway
Bos taurus, Gene Ontology annotations

The series of molecular signals initiated by the binding of a ligand (such as a bacterial peptidoglycan) to a cytoplasmic nucleotide-binding oligomerization domain containing 2 (NOD2) protein receptor, and ending with regulation of a downstream cellular process.

Identifier: GO:0070431
Synonyms: NOD2 signaling pathway; nucleotide-binding oligomerization domain containing 2 signalling pathway
Parent terms: is a nucleotide-binding domain, leucine rich repeat containing receptor signaling pathway
Aspect: biological process
Evidence codes: IEA electronic annotation; ISS sequence or structural similarity

Genes annotated directly (2):
- NOD2 (nucleotide binding oligomerization domain containing 2): involved in, ISS
- RIPK2 (receptor interacting serine/threonine kinase 2): involved in, ISS; IEA

Genes annotated directly: involved in, IEA (4):
INAVA, IRF5, LACC1, OTULIN
